# DYRK4 (dual specificity tyrosine phosphorylation regulated kinase 4)

Organism: Homo sapiens
Source: KEA3, PhosD.All library
Content: substrates predicted by PhosD

Predicted substrates (751):
ABCA1, ABCC1, ABI1, ABL1, ABL2, ACIN1, ACTN1, ACTN2, ACVR1B, AGGF1, AHR, AIP, AIRE, AKAP13, AKAP17A, AKT1, ALK, ALYREF, ANKRD28, ANKZF1, APBB2, APPL1, APPL2, ARAF, ARHGEF2,
ARHGEF7, ARRB1, ARRB2, ASAP1, ASAP2, ASB10, ASB13, ASB3, ASB4, ATF7IP, AURKA, AURKB, AXL, BAG1, BAG3, BARD1, BCAR1, BCAR3, BCL3, BCR, BIN1, BLK, BLM, BLNK, BMI1,
BMX, BRAF, BRCA1, BSPRY, BTK, CACNB2, CALU, CAMK1, CAMK1D, CAMK2D, CAMK2G, CAMK4, CAMKK1, CAMKK2, CAPN1, CAPN3, CAPNS1, CASKIN1, CBL, CBLB, CBLL1, CCM2, CD19, CD2AP, CD33,
CD4, CD79A, CD8A, CDK1, CDK10, CDK12, CDK14, CDK16, CDK18, CDK2, CDK20, CDK3, CDK5, CDK6, CDK7, CDK9, CDKL2, CDKN2A, CETN1, CETN2, CFTR, CHD3, CHEK1, CHERP, CHUK,
CLK1, CLTC, CMSS1, CNKSR1, COPE, COPS2, CPSF4, CPSF6, CRK, CRKL, CRNKL1, CSF1R, CSK, CSNK1A1, CSNK1D, CSNK1E, CSNK2A1, CTTN, CTTNBP2, CUL1, CUL2, CUL3, CUL4A, CUL4B, CUL5,
DBNL, DCUN1D1, DDR1, DDX17, DDX20, DDX21, DDX39B, DDX3X, DDX42, DDX47, DDX5, DGCR8, DHX15, DHX9, DICER1, DIDO1, DLG1, DLG2, DLG3, DLG4, DNAAF4, DNM1, DNM2, DNM3, DOCK4,
DROSHA, DVL1, DYRK1A, DYRK1B, DYRK2, DYRK4, E2F7, ECT2, EEA1, EEF2K, EGFR, EHMT2, EIF2AK2, EIF2AK4, EIF2S1, EIF3E, EIF3G, EIF3M, EIF4A1, EIF4A3, EIF4B, EIF5A, ELAVL1, ELF4, ELF5,
ELMO2, ENAH, EP400, EPAS1, EPB41, EPB41L2, EPB41L3, EPHA2, EPHA8, EPHB1, EPM2A, EPOR, ERBB2, ERBB4, ERCC3, ERG, ETS1, EWSR1, FCGR1A, FER, FGD1, FGD6, FGFR2, FGR, FHL1,
FHL2, FHL3, FKBP4, FKBP5, FKBP8, FLNA, FLNB, FLNC, FLT1, FLT3, FN1, FNBP1, FOXD4L6, FOXG1, FOXH1, FOXO1, FOXO3, FOXO4, FRS2, FUS, FYB1, FYN, GAB1, GHR, GIT2,
GPKOW, GPN1, GRAP2, GRB2, GRB7, GRK2, GRK5, GSK3A, GSK3B, GTF2H1, H1-1, H1-10, H1-2, HAND1, HAND2, HCK, HDAC6, HECW2, HES1, HGS, HIF1A, HIPK3, HLA-B, HNRNPA0, HNRNPA1,
HNRNPC, HNRNPD, HNRNPF, HNRNPH1, HNRNPH2, HNRNPL, HNRNPM, HNRNPR, HNRNPU, HSF1, HSF2, ICAM1, IFNAR1, IGF1R, IGSF8, IKBKE, IL7R, ILF3, ILK, ING1, ING3, INO80, INPP5D, INPPL1, INSR,
IQGAP1, IRAK1, IRF1, IRF2, IRF3, IRF5, IRF7, IRF8, IRS1, IRS4, ISG15, ITCH, ITK, ITSN1, ITSN2, JAK1, KANK1, KATNA1, KCNJ12, KDM6B, KDR, KIT, KLC3, KPNA2, KRIT1,
LASP1, LATS1, LATS2, LCK, LCP1, LCP2, LIG4, LIMK1, LIMS1, LIN28A, LIN28B, LRIG1, LRPPRC, LRRK1, LRRK2, LTK, LYN, MALT1, MAP2K4, MAP2K6, MAP3K1, MAP3K11, MAP3K14, MAP3K2, MAP3K3,
MAP3K5, MAP3K7, MAP3K8, MAP4K1, MAPK1, MAPK12, MAPK13, MAPK14, MAPK15, MAPK7, MAPK8, MAPK9, MAPKAPK5, MARK1, MARK2, MARK3, MARK4, MATR3, MAX, MCF2, MCM5, MCRS1, MDC1, MDM4, MET,
MEX3B, MEX3C, MEX3D, MID1, MITF, MKNK1, MLX, MLXIP, MLXIPL, MNAT1, MNT, MOS, MPP1, MRPL44, MRPL46, MST1R, MTOR, MXD1, MXD4, MYC, MYLK, MYO1E, MYOCD, MYOD1, NCK1,
NCK2, NCOA1, NCOA2, NCOA3, NEBL, NEDD4, NEDD4L, NEDD8, NEDD9, NEK1, NEK6, NFKB1, NFKB2, NFKBIE, NHLRC1, NIN, NLK, NOTCH1, NOTCH3, NOTCH4, NOX5, NOXA1, NPM1, NPM3, NSD2,
NSFL1C, NTPCR, NTRK1, NUAK2, NUCLEOLIN, NUDT21, NUDT5, NUP50, NXF1, NXPE4, OSBPL1A, OSTF1, PA2G4, PABPC1, PAK1, PAK2, PAN3, PASK, PAX3, PAX6, PBK, PDGFRA, PDGFRB, PDPK1, PELO,
PEX5, PHKG2, PIAS1, PIAS2, PIAS3, PIAS4, PIK3CA, PIK3CB, PIK3R1, PIK3R2, PIM1, PIN1, PINX1, PKN1, PLCG1, PLK1, PML, PNKP, POLDIP3, POLR2H, POT1, PPID, PPIE, PPIL4, PPP1R10,
PPP1R8, PPP5C, PRKACA, PRKACB, PRKACG, PRKCA, PRKCI, PRKCQ, PRKCZ, PRKD2, PRKD3, PRKDC, PRKG1, PRKN, PRMT2, PRP4K, PRPF19, PRPF40A, PSG2, PSG9, PSMC1, PSMC2, PSMC3, PSMC3IP, PSMC4,
PSMC5, PSMC6, PSMD10, PSMD11, PSMD12, PSMD6, PSTPIP1, PTBP1, PTK2, PTK2B, PTPN11, PTPN13, PTPN14, PTPN21, PTPN4, PTPN6, PTPRB, PTPRG, PTPRJ, PTPRK, PTPRO, PXN, RAD23A, RAF1, RANBP9,
RASGRP3, RBM10, RBM22, RBM39, RBM8A, RBMX, RCN1, RELA, RELB, REPS2, RET, RFC4, RFC5, RFX1, RGS3, RIGI, RIMS1, RIMS2, RIOK1, RIOK3, RIPK2, RIPK3, RMND5B, RNF10, RNF11,
RNF126, RNF185, RNF2, RNPS1, RPA1, RPA2, RPA3, RPAP3, RPH3A, RPH3AL, RPL8, RPS11, RPS2, RPS24, RPS27A, RPS28, RPS6KA1, RUFY1, RUFY2, RUNX1, RUNX2, RUVBL1, RUVBL2, RYK, RYR1,
RYR2, S100A10, S100A11, S100A2, S100A6, S100P, SAFB, SAFB2, SAMSN1, SASH3, SAV1, SCAF11, SCYL2, SF3A1, SF3B2, SFN, SGK1, SGTA, SH2B2, SH2D4A, SH3BP2, SH3GL2, SH3GL3, SH3KBP1, SH3PXD2A,
SHANK2, SHC1, SIK1, SIM2, SLA, SLA2, SMAD1, SMAD2, SMAD3, SMAD4, SMAD5, SMAD6, SMAD7, SMAD9, SMARCA2, SMARCA4, SMARCAD1, SMG1, SMURF1, SMURF2, SNAP23, SNAP25, SNCAIP, SNIP1, SNRNP200,
SNRNP70, SNTA1, SNTB1, SNX18, SOCS1, SORBS1, SORBS2, SORBS3, SOS1, SPTA1, SPTAN1, SPTBN1, SQSTM1, SRBD1, SRC, SRCAP, SREBF1, SREBF2, SREK1, SRI, SRPK1, SRPK2, SRPK3, SRSF1, SRSF10,
SRSF11, SRSF2, SRSF3, SRSF4, SRSF5, SRSF6, SRSF7, SRSF9, STAP1, STAP2, STAT1, STAT3, STAT5A, STAT5B, STAU1, STK11, STK25, STK3, STK35, STK38, STK38L, STUB1, STX11, SUMO1, SUMO2,
SUMO3, SUMO4, SYK, SYNCRIP, SYT1, TAF3, TAL1, TARDBP, TBK1, TCERG1, TCF3, TEC, TEK, TES, TFE3, TGFB1I1, TGFBR1, TGFBR2, TJP1, TNIK, TNK2, TNS4, TOE1, TOMM70, TOPORS,
TP53, TP73, TRA2A, TRA2B, TRAF2, TRAF3, TRAF4, TRAF5, TRAF6, TRIM21, TRIM26, TRIM28, TRIM29, TRIM32, TRIM33, TRIM41, TRIM8, TRIP10, TRIP6, TRPV1, TRRAP, TSSK3, TTC27, TUT1, TYK2,
U2AF1, U2AF2, UBA52, UBASH3A, UBASH3B, UBB, UBD, UBL4A, UBR1, UHRF1, UHRF2, UNC5C, UPF3A, UPF3B, USF2, USP14, USP39, USP49, USP5, UTRN, VASP, VAV1, VAV2, VAV3, VCAM1,
VCP, WAS, WASL, WNK1, WWC2, WWOX, WWP1, XAB2, XIAP, YAP1, YBX1, YBX3, YES1, YME1L1, YWHAB, YWHAE, YWHAG, YWHAH, YWHAQ, YWHAZ, ZAP70, ZC3H13, ZMIZ1, ZNF423, ZNF521,
ZRSR2
